Organism: Mus musculus
Source: MSigDB 2026.2.Mm, GO biological process

Members (86):
Abi3, Abi3bp, Abl1, Adgrl3, Afdn, Arf6, Arhgef9, C1ql2, C1ql3, Cadm1, Caskin1, Cbln1, Cdh2, Cfl1, Cit, Cnksr2, Cntnap1, Cntnap2, Cript, Crk, Crkl, Csmd2, Ctnnd2, Dbn1, Dgkz,
Dlg1, Dlg2, Dlg3, Dlg4, Dlgap1, Dock7, Eef1a2, Fgfr1, Gap43, Git1, Grid2, Hspa8, Il1rap, Insyn1, Iqsec2, Itgb1, Itgb3, Lats1, Lrfn1, Lrfn4, Lrrc4, Lrrc4b, Lrrtm1, Lrrtm2, Magi2,
Mpp2, Myo9a, Nlgn1, Nlgn2, Nlgn3, Nptx1, Nptxr, Nrxn1, Nrxn2, Nrxn3, Ntng2, Ntrk3, Ophn1, Ppfia2, Prickle1, Prickle2, Psd, Pten, Ptk2b, Ptprd, Ptprs, Rapsn, Reln, Shank1, Shank2,
Shank3, Sipa1l1, Slc30a1, Slitrk3, Sptbn2, Syngap1, Tanc2, Tmem108, Wnt5a, Zdhhc12, Zmynd8

Set: GOBP_POSTSYNAPTIC_SPECIALIZATION_ORGANIZATION
postsynaptic specialization organization
Exact source: GO:0099084
